Organism: Homo sapiens
Source: miEAA, NPInter mature

microRNAs (18):
hsa-miR-129-5p, hsa-miR-199a-5p, hsa-miR-199b-5p, hsa-miR-19b-1-5p, hsa-miR-26a-2-3p, hsa-miR-301a-3p, hsa-miR-301b-3p, hsa-miR-326, hsa-miR-330-3p, hsa-miR-452-3p, hsa-miR-4676-3p, hsa-miR-490-3p, hsa-miR-495-3p, hsa-miR-542-3p, hsa-miR-5688, hsa-miR-6835-3p, hsa-miR-758-3p, hsa-miR-892c-3p

microRNA set: TTK
